Organism: Homo sapiens
Source: Orphanet rare diseases and associated genes

Associated genes (5):
- NUTM2A (NUT family member 2A): part of a fusion gene, PMID:25299308 PMID:22223660
- JAZF1 (JAZF zinc finger 1): part of a fusion gene, PMID:25299308
- YWHAE (tyrosine 3-monooxygenase/tryptophan 5-monooxygenase activation protein epsilon): part of a fusion gene, PMID:25299308 PMID:22223660
- SUZ12 (SUZ12 polycomb repressive complex 2 subunit): part of a fusion gene, PMID:25299308
- NUTM2B (NUT family member 2B): part of a fusion gene, PMID:25299308 PMID:22223660

Disease: Endometrial stromal sarcoma
Identifier: ORPHA:213711
Parent terms: is a Rare cancer of corpus uteri
